Organism: Homo sapiens
Source: Harmonizome dataset CCLE Cell Line Gene Expression Profiles
Set type: cell line
Association: gene-cell line associations by differential expression of gene across cell lines
Measurement: gene expression by microarray

High expression (643):
CTSW KRT73 IL2 S1PR3 LCP2 MVB12B TRAV12-1 PTPRC ARHGAP9 ZNF683 ITM2A PHACTR4 NFATC3 CDPF1 USP20 C1QTNF9 TSPAN7 RTKN2 ORAI1 VPS13C LOC100506844 TTC16 ARSG KRT72 RHEX
PTGDR TRAC SIRPG DTHD1 GNLY TRAV8-1 PSTPIP1 GPR65 MAX TEDDM1 GVINP1 LINC00427 STAT4 LINC00852 GGA1 CXorf65 PTPN22 PDE3B ACAP1 BRWD1-AS1 DFFB DENND1C CEACAM21 CCDC15 IL2RG
LOC100506047 HEPACAM LINC00528 CSRNP2 DDX17 H4C6 CHURC1 LOC100505878 CD3E SEMA4D DDX4 ZBTB1 CORO1B IGHV1-2 SLC35G3 SNRK SEPTIN1 GPR174 GDF10 KLRB1 ASIC1 TRBC2 ADA2 ZNF423 CASP2
PIK3R1 JAKMIP1 TNRC6B DOK2 RHOH SKAP1 UBASH3A LAT NCOR1 TRAF3IP3 NKG7 ELF1 CNR2 RBL2 PYHIN1 ARHGAP30 GML TIGD4 CEBPE SLAMF6 ZNF493 CNOT6L RAB8B UBA7 GPR171
ARHGEF1 SLC14A2 PTPN7 SEPTIN6 ZNF445 SYNRG CD5 APBA2 CD96 TRAV8-6 ARMH1 CARF RNF166 UBE2F GRK6 CD3G BTN3A2 DBIL5P2 TMC8 KRT2 FAM78A THEMIS KRTAP4-11 PSD4 RETN
FYB1 USP44 ZNF609 ITK OR1Q1 OR5P2 CTR9 CRTAM SEC31B IQGAP2 HCLS1 G6PC1 ASB14 MED12L SH2D2A CCL16 UMODL1 TLR9 HCST AKNA SPN LOC100130264 XIST ERAP1 OGT
CCDC88B ABHD17B NOL11 RBMX2 SLA2 KRTAP2-4 SOAT2 ABTB3 OGN APOBEC4 AP5B1 CPA5 CD69 CCR8 SPNS3 TRAV6 TNFSF14 KRTAP4-4 MSL2 CEP85L ZNF473CR LINC02860 PVRIG LOC100130872 CD3D
CGGBP1 CD226 NTNG2 TVP23C TRPV3 AGAP2 GPR61 PSD2 APOL6 SELL ZAP70 KDM4C CD2 C16orf54 LINC00901 KLHL3 SLC25A38 CD244 SPAM1 GIMAP6 IFNL1 CABIN1 NUCB2 BIRC6 RGL4
VAT1 LCP1 DCAF5 TAS2R38 KLRD1 CELF2 LINC01148 ADRB1 PARVG DEFB127 CRISP1 UMODL1-AS1 CORO1A KRT74 SLC12A6 ZSCAN25 PRKX ARHGAP4 TOGARAM2 TCF7 DLEU2 TLK1 RGS9 UBXN11 TSBP1
IL18RAP RETREG1 MIA2 LINC00324 SH2D1A PRKCQ CHCT1 ADGRF3 UNC45B BLTP1 TRPM7 TBC1D10C N4BP2 TCF20 LINC00466 TSEN54 ETS1 DIAPH1 DOCK2 WAS DOCK8 UTS2 CLEC4D MATK PABPC1L2B
CALHM1 GIMAP1 PTGER2 SPIC PRKACB GCNT4 C20orf203 STARD9 PRKCH UBE2Q2 TAS2R39 GLUL DISC1 GIMAP2 LINC02880 STIM1 TTF1 APPL1 RAB27A SLC18A2 NCR3 ZNF862 LOC100652768 CAPG CD7
ZNF394 WIPF1 GRK3 SVOPL CTBP1 EVI2A RBM43 PTGER4 ACSBG2 HNRNPF ARHGAP15 DENND2D RNF125 CD6 MTO1 ZNF44 PROX2 OR5V1 RGS18 CD8B CCDC197 PRCD NMBR ITGAL OR51I2
PGGHG PIK3CG NUP210P1 APOL3 INPP4A PLCL1 BTN3A1 ELOVL5 USF3 TGM7 CCDC136 LPAR5 SP4 SLC25A53 DMRTC2 DENND1B EEIG1 ARMC2 BRPF1 KRT1 CDCA7 CD200R1 NDST3 ATXN7 CMTM2
FAM117B PUM2 UBE2U RIN3 H4C1 TASOR DAZL PIKFYVE CASP10 STK4 XPNPEP1 MSN ARHGEF3 TIPRL KCNAB2 STAC3 CYP8B1 KRI1 LOC400654 CASP8 ICAM3 TNKS2 PPM1M LINC03122 VIPR2
IL32 IGHV1-46 AOAH ACSL6 ANKRD34C CD8A ADAM7 IFNAR2 TNFAIP8 SLC10A7 CYFIP2 TEX56P B3GNT2 SFI1 C4orf17 CD247 SCML4 PPARA SLTM ZNF286A KDM5A PFKFB1 RNF130 PIK3R5 R3HDM1
PECR GRM6 SMIM24 SSMEM1 GIMAP7 SLC13A1 EVL LOC153684 TRANK1 TOX CASD1 TSPAN32 PLPP1 OR2C1 CYTH4 SMG1 TGFBRAP1 CST7 ZBTB14 TM6SF1 MEX3C BTBD1 EOMES RAB33B SCARNA17
ST8SIA1 BTN3A3 LOC729506 P2RY12 PLXDC1 GZMA NEIL3 TBCD RASSF5 LOC100505501 TAAR3P APOBEC3G SLC4A4 CPSF6 SAMD3 SLA TRIM14 ZBED4 POU1F1 TRAV10 BAP1 PSMA3-AS1 ATP8A1 OR7C1 OXNAD1
ZNF586 TESPA1 TOP1MT BIN2 HCG27 PARP11 IL17RA LY9 LOC100130691 LDLRAD4 TAS2R16 PDE6C ATXN3 KRTAP4-2 ARHGAP25 TAAR9 BRD1 TSPYL6 COX10 KRTAP13-1 SNX20 BIVM UCP1 LCK ZC3HAV1
NINJ2 JAK3 FAM228A MAGEB4 NOP53 P2RY8 IFNL2 GPSM3 LINC02873 EPC1 NAP1L4 ARAP2 PRF1 SESN2 NUB1 PLCH1 HERC1 PNRC1 FMNL1 RUFY3 TTLL11 FAM209A HEMGN OR2B3 LGALS12
OSTF1 CD84 LAMB4 RPIA IGSF9B EMB ARHGEF6 HIPK1 GRAP2 DAZAP2 KAT6B ORAI2 MAGEE2 ZNF831 RPA1 NAP1L1 CXCR3 DPPA4 PRKCB CAMK4 UNC13D CLRN1-AS1 TFDP2 SIDT1 RAB33A
BPTF PDE7A FMO2 ZFX C9 SH3BP2 B4GALT6 CHST11 SOS1 PCDH15 CHFR LOC286177 ACER1 KIZ SASH3 PCDH10 FCHSD2 DGKE PNISR HMG20A ANP32B ARK2C ZNF319 LOC90834 ARFIP1
SPO11 RBM33 OR1C1 CRTC3 VHL DNAH17 ACSF3 KIAA1210 NUDT9P1 HHIP CD53 SPOCK2 ZNF22 PILRA PARP8 CASC15 LOC646214 NLRC3 CCL17 RNPC3 CENPV ZNF548 TBC1D4 TAT PPP1R3E
LST1 TRAT1 CD28 KRTAP9-9 LEF1 TECRL MGAT4A HSDL1 ADGRG3 N4BP2L1 MCF2L2 ZFAT CXCR4 LOC100506107 ZNF277 SYNE3 OR1F2P BTLA OOSP2 SLFN5 REL LOC100506679 PLEKHA2 ANXA2R IL12RB1
CCDC7 BCL11B STK10 LOC284294 DYSF LOC143188 ATM NFE2 MLLT6 ATXN7L1 RFX7 MYO1G CDC14A BACH2 SIT1 AKAP13 TRPC4AP BRD10 PWRN2 MAZ LOC100506974 CD52 KRABD5 MAPRE2 CDKN2B-AS1
GFI1 SEMA4A CCL25 LIME1 ZNF430 SERPINC1 ENOSF1 RFX1 STX17 GYPE ARHGAP45 ATP6V1G3 SRGAP3 CHRNB1 ATP23 GPIHBP1 SIGLEC17P LUC7L2 CRLF3 PSORS1C2 RBCK1 IQSEC3 TNRC6C TAS2R41 KRTAP9-4
NT5C1B PTGDR2 PPBPP2 LOC100506289 IKZF1 HAL GLT1D1 ZFP14 PRSS30P RPL15 LPIN1 HRH4 MYO9A C3AR1 CLEC2B ANKRD27 NACA4P PTPRCAP

Low expression (299):
LY6G6D, DNAJC27-AS1, MAFG-AS1, NMUR1, HSPA12B, MMP20, MSMB, SLC2A8, MAST2, ANXA2P2, BPIFB1, NOX4, NENF, CYP4B1, IGLV9-49, PEX11G, LOXHD1, MAST1, AGTRAP, HSPBAP1, CLCN2, ZNF112, PLXNB2, PDE6A, SBSN,
WDFY3, SLC49A4, RMDN2, CHST13, IFNGR2, ABCA17P, ADI1, ATP6V0A1, IQCF1, LOC100129034, CDH22, EPN2, TMEM9, NANOS2, MALSU1, B4GALT2, CHLSN, DNAH2, ZFTRAF1, EBF4, ANAPC11, CYP51A1, CASKIN2, IKZF4, HEBP2,
ZMYND8, FOXD3, MORN1, NDST1, NHSL3, C11orf24, TMEM62, MAP6D1, LINC00458, FOXC2, AURKAIP1, FOXA3, DCDC2B, LOC400548, PSMB5, BCL2L2, CCDC134, VPS37C, PLA2G15, TRMT5, ATOX1, TNFRSF12A, SPATS2, MYCN, CELA2B,
CPA1, LSMEM2, RPRML, ARHGEF11, TMEM234, TUBG2, S100A13, MTCH1, TTC23, PICK1, WNT1, CFAP73, C16orf78, MAFG, TOGARAM1, ZFHX3, PODXL2, KANK2, ASIC4, PRR19, APOL5, UQCC5, KLHL22, TPD52L2, MYADML2,
MTERF2, KCNN2, MRPS7, WDR97, ZFHX2, ZNF35, CAMSAP2, IQSEC2, ZNF90, CACNG1, NUDT16, LOC100505938, OCRL, FLOT1, AP2S1, POLN, TTC12, TUBB3, GBX2, SMIM15, AFDN, SPATA4, RADIL, TDRD1, LOC100507033,
ZSCAN9, PSMD2, ID1, C20orf181, ZNF503, LMNA, ECI1, MAN1C1, CYTH3, PRDX4, ESAM, ALDH1L2, POLR2L, ACSS2, SPR, NAGA, PEA15, LOC100130964, SELENON, CTNNA1, ZBTB38, GJD4, PSMB7, TLCD1, PLXNB1,
RHCG, SNX8, TSPAN4, TP73, STYXL1, FGG, TACO1, CKB, PEX7, FBXO10, LOC100505592, TEKTL1, GPD2, TBC1D12, BCL2L10, OSBP2, ZDHHC1, TK1, CCDC42, CYP4F11, SLC25A13, RIPK2, SLC39A14, EVI5, KLF3,
BOLA3, PAX5, HRAS, PLEKHH3, TUBB4B, MUC12, TCEAL1, RAC1, TUBG1, CCK, ZNF358, SAMD14, LINC00477, CRK, HYAL2, TUBB2A, PELI3, LOC285095, VPS37B, CDK16, PRPF40B, DDAH1, BORCS8, GTF2IRD1, ECPAS,
ARHGEF12, TEAD3, TSC22D3, PCDHA5, LOC100130100, DOCK6, PRDX1, CST8, CAMK1, MAP1S, TSSK2, TDRD5, NSMF, MORN2, PSEN2, TTTY5, B4GALT5, KLHL40, FBXO6, ROMO1, MUC5B, EPS8, AMDHD2, SPA17, GPD1,
LRRC42, COPRS, ANXA2, APLP2, MRPS17, RGS11, HOXC12, MRPL55, URB1-DT, NSDHL, PGLYRP1, FLRT1, TSEN34, PSMG3, DPCD, IQCC, SLC22A8, CLBA1, KCNQ2, COMMD4, TOMM5, PNKD, CTTN, RIPOR1, ODAD2,
GHRH, FAM20A, RAPSN, KDELR2, SPOPL, ECE1, HYI, GFUS, LITAF, TRIO, SIX5, SEPTIN10, SRXN1, SLC25A43, ARG1, SLC6A9, CACNA1S, TP53I3, AHNAK, BAIAP2L2, SLC25A4, MSLN, CBR1, BDNF-AS, AKT1S1,
CTSV, RNF151, TCN2, CTPS2, PTS, LRP6, CTTNBP2NL, CCDC50, MRPS28, RFPL2, MAP3K13, STBD1, LRRC59, CANT1, HOMER3, MEIS2, TUBB6, ARHGEF40, TRIM44, HTR7P1, FOXP3, CCKAR, CYC1, KIF16B

Gene list: MOLT16
